DGIdb Drug Targets 2026
Organism: Homo sapiens
Source: Harmonizome
Sets of proteins targeted by drugs by data aggregation

GRM5 (GRN-529)
HCN4, HCN3, HCN1, CYP3A4 (IVABRADINE)
LONP1 (COMPOUND 12D [PMID: 33821636])
SGMS2, SGMS1 (SPHINGOMYELIN SYNTHASE 2 INHIBITOR 15W)
F8 (MOROCTOCOG ALFA)
PTGIR, PTGER3, PTGER4 (BERAPROST)
FPR2 (PBP10)
OCA2 (PRADEFOVIR)
STING1 (COMPOUND 53 [PMID: 33038794])
TNF (CYT007-TNFQB)
EDNRB (SARAFOTOXIN S6C)
YES1 (GSK-312948A)
UTS2R ([125I]U-II (HUMAN))
TSPO (ONO-2952)
PTH2R, PTH1R ([ILE5,TRP23]PTHRP-(4-36) (HUMAN))
MAPK9, MAPK10 (JNK INHIBITOR IX)
CACNA1I, CACNA1G, CACNA1H (ACT-709478)
FLT3 (FLT-3 INHIBITOR)
HTR3A (GRANISETRON HYDROCHLORIDE)
PPARD, PPARA, PPARG, CYP2C9 (SELADELPAR)
PTPRS, PTPN1 (COMPOUND 7B [HAFTCHENARY ET AL., 2013])
FZD6 (WNT-3A)
MCHR1 ([3H]SNAP-7941)
GNRHR, KLK3 (ABARELIX; A polypeptide compound composed of ten natural and non-natural amino acid resiudes in a linear sequence. (Chemical Entities of Biological Interest Ontology, CHEBI_337298))
PTGDR2 (MK-7246)
CYP11B1, CYP11B2, CYP3A4 (METYRAPONE)
TOP1 (IRINOTECAN SUCROSOFATE)
KISS1R, NPFFR2, NPFFR1 (KISSPEPTIN-10)
SLC27A1 (COMPOUND 5K [PMID: 23528296])
PTGS1, PTGS2, PPARD, PPARG (ICOSAPENT ETHYL)
